Organism: Homo sapiens
Source: Enrichr library DisGeNET
Set type: genes associated with a disease
Resource: https://www.disgenet.org

Genes (103):
ABCC6 ACTA2 ACVR1 ADAMTS2 ADAMTS4 ADRB2 AEBP1 ALDH18A1 AR ATP6V0A2 ATP6V1A ATP7A B3GALT4 B3GALT6 B4GALT7 BGN C1R C1S CBS CGA CHST14 COL11A1 COL11A2 COL12A1 COL1A1
COL1A2 COL2A1 COL3A1 COL4A1 COL5A1 COL5A2 COL5A3 COL6A1 COL6A2 COL6A3 COL9A1 COL9A2 COL9A3 COX7B COX8A CYP21A2 DCC DCN DMPK DSE EDA EFEMP2 ELN FAM20B FBLN5
FBN1 FBN2 FKBP14 FLCN FLNA FN1 GGCX GORAB IGFBP1 IL1R2 LOX LRRK2 LTBP4 MED12 MMRN1 MSTN MYH11 MYLK NCOA6 NOTCH1 NPPC NPR2 PIEZO2 PKD2 PLOD1
PLOD2 PLOD3 PRDM5 PTGS2 PYCR1 PYDC1 REM1 RIN2 ROBO3 SEMA6A SERPINA1 SKI SLC2A10 SLC39A13 SMAD3 SMAD4 SNAI1 SP140 TGFB2 TGFB3 TGFBR1 TGFBR2 TIMP2 TNXB TPSAB1
TSC1 TSC2 ZNF469

Set: Ehlers-Danlos Syndrome
